Organism: Homo sapiens
Source: ChEA3 tissue library, retina
Content: genes co-expressed with the factor in samples of this tissue

Co-expressed genes (300):
PER2, KDM7A, CFAP65, MYO5B, ZNF441, CACNA1C, LDLRAD4, ATE1, PLEKHA5, SPATA6, PLEKHM3, BBS5, GRM5, CDKL5, SNX27, SLC6A11, FAM157A, GPATCH11, ARHGAP26, ARHGEF9, CFAP91, MAP3K13, KIAA0825, TAOK3, RP11-379K17.9,
RPGRIP1, AP3B2, UNC79, IGSF1, CTTNBP2, NR4A2, HLA-DPB1, CCDC40, CCDC146, NTM, RORA, MFSD11, ZBTB43, SLC2A11, RGPD1, BRD10, LRRC57, CNTNAP2, GPR155, HYDIN, IFT38, PDE4DIP, TAPT1, PTGR3, ZNF639,
RNF152, SENP2, RAPGEF4, FAM234B, ZNF875, WDR17, PEX1, DGKB, FAM194C, TRMT9B, VIPR1, ATP6V0D2, WDR31, CTXND1, MEGF11, RP11-515E23.1, AL121578.7, DNAH2, ACTR3B, SLC12A6, TMEM220, LRRC63, MAPDA, DAO, BCLAF3,
MTPAP, PRKN, ARNT, ZNF385B, ZBTB24, CD47, C2CD2L, TMED8, SPTBN4, GCC2, AAK1, HERC3, CCDC66, RIC3, CD300LF, PIWIL1, CTD-2554C21.2, GREM2, PPM1K, ZNF549, CDH12, NFIA, ZNF804B, LRRC4C, PPFIA2,
CSPP1, FBXL20, RAB3GAP2, GABRB2, ZNF331, NLRC3, SAMD15, AKNA, AK9, USP37, IGHG2, PHC3, IGKJ2, LYST, SESN1, ZC3H6, NCOA1, RPS6KA6, ZNF157, IGLC2, AHI1, TTBK1, PCLO, CACNA1I, IGHA1,
ZNF844, DNAL1, GRID2, PLA2G12A, SYT14, GRAMD1B, GPR75, ING1, ZNF791, ZBTB7C, GRM7, IGLV3-1, PPARGC1B, ARFGEF1, KASH5, SYNJ1, UNC80, CC2D2A, ZNF487, NPHP1, AC026369.1, JAK2, MAOA, MIA3, GJA4,
RNF183, CEP120, KAT2B, SCD5, IGSF22, TUBGCP5, FUT3, RNF115, SLC7A14, TERF1, FBXO3, NEGR1, ZMAT4, PDE8B, SECISBP2L, IRAK1BP1, FNTA, DNAAF1, KHDRBS2, METTL6, PDZRN4, MS4A15, KIF27, HECW1, KCNJ9,
RP11-481A20.10, KLHL18, GABRB3, C2CD2, MOK, NYAP2, SAGE4P, PCSK1, ADAM20P1, FAM135B, KCNB1, C17orf78, CARF, OR7E10P, NAA11, NAPG, GRID1, CLASP1, SLITRK1, AC084121.17, MCEMP1, CDIN1, PPM1E, POM121L3P, GPR65,
IGHV5-51, VPS36, SLC5A7, DMP1, MTCO1P31, VNN2, CTC-344H19.6, SOCS7, ICA1L, LL0XNC01-16G2.1, MCF2L2, OR7E129P, NEUROD2, PLCXD2, BCO2, OR8J1, ZNF525, IGHG3, C11orf71, RP11-989E6.11, PLXDC1, NR4A3, DPEP3, AC115283.1, CNNM2,
MXI1, AC025335.1, PPP2R2B, RSF1, PPT2, CADM1, FEM1C, DZIP3, FLACC1, SPMIP8, CFAP70, SKAP1, RP11-1113L8.7, ARID4A, GSTA9P, MTCYBP23, PDE6D, CTD-2557P19.4, SPRR4, ABCA5, HIPK1, EPB41L2, SCGB1C2, PLA2G4C, FRY,
CD74, PRKG2, ASH1L, GAD2, MPP4, WAS, COG6, SUN5, HS3ST3B1, TNN, LYPD4, ZNF501, HLA-DRA, GTF2IP12, ZFP82, FAM161B, PDZD2, JARID2, MYO3B, USP17L15, ARID3B, HNRNPA3P9, TNR, SLC15A5, C1orf146,
IGKC, LPAR4, IGHV3-11, TARS3, ANKS1B, CCR6, PRDM5, STX3, RNF8, ABI3, FCGR1A, SVOP, YIPF4, PREX2, MTATP6P31, C1QC, AGAP1, KIR2DL1, SELENOV, ACSM1, UBR3, MAP2, MTCYBP12, PRMT8, POTEM

Transcription factor: MXD1 (MAX dimerization protein 1)
